Transcription factor: PRR12 (proline rich 12)
Species: Homo sapiens
Database: ChEA3 tissue library, colon
Content: genes co-expressed with the factor in samples of this tissue

Co-expressed genes (300):
KMT2B, FBRSL1, CNOT3, ATXN2L, CIC, SETD1B, REXO1, SETD1A, HCFC1, PCNX3, SF1, ATP13A1, FBRS, NCOR2, PRRC2A, SYMPK, STRN4, BAG6, MLLT1, PPP6R1, ATN1, FZR1, TBC1D10B, ZNF865, SRRM2,
BRD4, CAMTA2, MAP2K7, ARHGDIA, SRCAP, SEPTIN9, RFX1, FLII, TMEM259, CTDNEP1, WIZ, ANKRD52, BCL9L, ARID1A, RAVER1, EP400, SF3A1, KMT2D, ZDHHC8, POM121, GSK3A, ANAPC2, MAML1, SIN3B, EML3,
SKI, LDB1, PHF2, CSNK1G2, PCBP1, CPSF1, PRKACA, UPF1, ZMIZ2, FLYWCH1, INPPL1, TAF1C, ZNF592, MGRN1, ZNF384, DENND4B, MAP3K11, DOT1L, PPP1R9B, AHDC1, INTS1, TNRC18, FUS, RAI1, PRR14,
GIGYF1, SNRNP70, ZNF276, CREBBP, DGKZ, PRRC2B, POM121C, WDTC1, LTBP3, CRTC1, MYO9B, NACC1, RELA, SGSM2, PNPLA6, U2AF2, AP2A2, SART1, BICRA, CLASRP, RNF31, NELFB, SLC38A10, KLF16, HSF1,
LENG8, PLEKHM2, CROCC, POLG, RNF44, TYK2, MLLT6, ANO8, MBD6, KHSRP, OGFR, AMDHD2, PTOV1, CLCN7, MBOAT7, RNPEPL1, ERF, BTBD2, XAB2, PRKD2, TUBGCP6, HNRNPUL1, CABIN1, OTUD5, ZC3H18,
PNKP, SAMD4B, MAU2, NPRL3, POLR2A, PHRF1, TNK2, WBP2, SNAPC4, PACS1, CAPN10, PITPNM2, SEC16A, PBX2, DAZAP1, EDC4, CRTC2, DVL3, PYCR2, MNT, CHERP, CIZ1, NUP214, AP3D1, HDAC7,
PXN, MZF1, SCRIB, MDC1, ATXN7L3, FBXL19, PTBP1, NDOR1, GIT1, NOTCH1, HDAC10, VPS37C, AP2A1, TOP3B, FOXP4, USF2, ANKRD11, ZNF76, ACIN1, CDC25B, LZTR1, PIP5K1C, SSBP4, IQSEC1, MAN2A2,
AKAP17A, PIEZO1, DHX34, MED24, TSC2, DEF8, CAPN15, PPP6R2, KDM2A, GNB2, C1orf159, MOGS, ZNF598, HGS, SCYL1, SDF4, RHOT2, FAAP100, SMG7, UBXN6, TCF25, TBC1D25, CSK, BAP1, PHC2,
TLE5, NISCH, SUFU, SCAF4, AMPD2, BAZ2A, LRFN1, TRIM8, CLK2, GRINA, LMF2, ABHD17A, INPP5E, SLC19A1, SMARCA4, CSNK1D, CHD3, GYS1, SRRT, RP4-583P15.15, RXRA, ALDH16A1, MIB2, PITPNM1, RABL6,
USP19, ZSWIM8, WDR81, PHF1, C11orf68, SH3GL1, CLUH, TESK1, BCORL1, CCDC97, INTS11, RBM10, TTC31, GRAMD1A, CARM1, CTBP1, ZYX, LRCH4, ADD1, RAB1B, AKT1, CRAMP1, TACC3, CAPN1, DGKD,
STK11, ZC3H4, ANP32B, RP11-2C24.9, TJAP1, MRTFA, ZNF316, TRIM28, MMP17, DGCR8, MSL1, TMEM94, PDE4A, MXD4, MINK1, GRK2, MED12, BAHD1, RIPOR1, FAM193B, FAM89B, ILF3, NCLN, SIPA1, FLOT2,
PRKCSH, STK25, USP21, PLCG1, CNN2, SPEN, AP5B1, TBKBP1, FARSA, PI4KA, RAPGEF1, GNB1, TEKTIP1, GAK, VAMP2, PHF8, PTPN23, CRTC3, EEFSEC, HNRNPD, MAP3K10, WASF2, DPP7, MAZ, PPP1R12C
